Japanese encephalitis
Homo sapiens, Enrichr library Rare Diseases AutoRIF ARCHS4 Predictions

Set type: genes associated with a disease
Resource: https://amp.pharm.mssm.edu/geneshot/

Genes (200):
IFIH1, OASL, GRAMD1A, PTAFR, PFKFB3, LAPTM5, IL1RN, CD40, NFKBIE, NCF1B, PARP12, LITAF, ADA2, SLAMF1, TNFAIP8, RSAD2, ACSL1, SOCS3, GMIP, RNF19B, MYD88, TMEM127, BCL3, CASP5, BATF2,
IFI35, ZNFX1, CEBPB, DDX60L, SIGLEC1, ISG20, MOB3C, RELB, WAS, C5AR1, SUSD6, MMP19, TNIP1, TNFAIP2, MAPKAPK2, SECTM1, NADK, SQOR, LILRA6, MYO9B, IRF9, ARRB2, ITGAX, NFKB1, SMAP2,
SAMD9, CCR1, TNFRSF1B, TNFSF10, ARHGAP30, PARP10, OAS2, WIPF1, IRF1, LILRB3, OAS1, AMPD3, LACTB, HCK, SLC2A6, APOBR, IL6R, PIK3AP1, MPEG1, C3AR1, DHX58, SLAMF7, AP5B1, NCF1C, PLEKHO1,
RHOG, NLRC5, GPSM3, HLA-E, IRF5, EMILIN2, CYTH4, LGALS9, MSC, ADORA2A, TICAM1, PILRA, ADGRE2, IFI44, CCR5, ELF4, LYN, PLAUR, ZC3H12A, IFNGR2, TOM1, NPL, RPS6KA1, HELZ2, ADAM8,
CYTH1, NFKB2, PIK3R5, FGR, LILRB2, TRIM25, TRIM22, RIPK1, CTSZ, MX2, LCP1, HLA-B, CD274, GPR132, FCER1G, OGFR, TNF, PARP14, MAN2B1, HLA-A, APOL3, STK40, PSAP, MX1, EFHD2,
STAT6, SIGLEC9, LAP3, DTX3L, SBNO2, NCF1, TRAF1, PLEKHO2, CTSS, FCGRT, IFIT3, IL10RA, ARAP1, SPI1, GBP2, PIM3, TAP1, CD53, HCLS1, APOL6, STX11, NOD2, GPR84, AQP9, ACOD1,
LILRB1, SIRPA, IL15RA, SLC15A3, NINJ1, TYMP, THEMIS2, PPP1R18, OSCAR, ELL, NEURL3, UNC93B1, CD68, OAS3, PML, VASP, TLR8, TCIRG1, CMPK2, GBP1, TLR2, RASSF5, NCF2, MYO1G, IRAK2,
CD4, MGAT1, SLC43A2, N4BP1, CSF2RB, SHFL, CCRL2, VAV1, LCP2, EPSTI1, SOCS1, IL27, LILRB4, EHD1, ARHGAP27, CLEC4E, IFIT2, AOAH, GRN, PRKCD, TNFRSF14, IRF7, SOD2, FMNL1, ICAM1
